Organism: Homo sapiens
Source: miEAA, NPInter mature

microRNAs (27):
- hsa-miR-632
- hsa-miR-567
- hsa-miR-518c-3p
- hsa-miR-599
- hsa-miR-374a-3p
- hsa-miR-4273
- hsa-miR-1270
- hsa-miR-2113
- hsa-miR-302f
- hsa-miR-664a-3p
- hsa-miR-4307
- hsa-miR-3134
- hsa-miR-15b-3p
- hsa-miR-4288
- hsa-miR-1231
- hsa-miR-500a-3p
- hsa-miR-1248
- hsa-miR-2117
- hsa-miR-205-3p
- hsa-miR-449c-3p
- hsa-miR-501-3p
- hsa-miR-582-3p
- hsa-miR-33a-3p
- hsa-miR-1246
- hsa-miR-383-5p
- hsa-miR-302c-3p
- hsa-miR-647

microRNA set: C1orf27
